GO term: cellular response to oxygen levels
Species: Candida tropicalis MYA-3404
Database: Gene Ontology annotations
Description: Any process that results in a change in state or activity of a cell (in terms of movement, secretion, enzyme production, gene expression, etc.) as a result of a stimulus reflecting the presence, absence, or concentration of oxygen.
Identifier: GO:0071453
Parent terms: is a response to oxygen levels; is a cellular response to chemical stimulus
Child terms with annotated genes: cellular response to decreased oxygen levels (2)
Aspect: biological process
Evidence codes: IEA electronic annotation

Genes annotated directly (2):
- SIR2 (Sir2p): acts upstream of or within, IEA
- UBR1 (E3 ubiquitin-protein ligase): acts upstream of or within, IEA

Further genes annotated to more specific terms (2):
TYE7 UPC2
